Organism: Mus musculus
Source: miEAA, miRTarBase mature

microRNAs (1):
- mmu-miR-7b-5p

microRNA set: Olig2
